Organism: Caenorhabditis elegans
Source: WormBase phenotype annotations

Genes whose perturbation gives this phenotype (1):
- mec-1 (BPTI/Kunitz inhibitor domain-containing protein;CRE-MEC-1 protein;Papilin): (allele) WBPaper00000502

Further genes annotated to more specific terms (5):
che-2 che-3 daf-6 dig-1 K07E12.10

Phenotype: neuronal sheath cell morphology variant
Animals exhibit variations in the structure or composition of the glia-like support cell of neuronal sensilla that ensheathes the dendrite tips and or processes of neurons, from that observed in control animals. In C. elegans, sheath cells have highly invaginated and vesiculated surfaces, which provide a specialized environment for dendritic structures.
Identifier: WBPhenotype:0000972
Synonyms: sensilium sheath cell morphology variant
Parent terms: is a epithelial cell morphology variant; is a accessory cell morphology variant; is a sensillum accessory cell morphology variant
Child terms with annotated genes: amphid sheath cell morphology variant (5)
